Organism: Mus musculus
Source: MSigDB 2026.2.Mm, GO biological process

Members (33):
Drd1, Ascl1, Nkx2-1, Hprt1, Rac1, Pafah1b1, Cntn2, Fezf2, Ophn1, D16Ertd472e, Nr2e1, Zfp335, Sin3a, Chd5, Id4, Emx1, Eomes, Elavl4, Pex5, Tox, Lypd6, Lhx6, Caps2, Arx, Gdpd5,
Dlx1, Celf1, Drd2, Dlx2, Rac3, Kcnq2, Psen1, Bloc1s2

Gene list: GOBP_CEREBRAL_CORTEX_NEURON_DIFFERENTIATION
cerebral cortex neuron differentiation
Exact source: GO:0021895
